Organism: Rattus norvegicus
Source: Rat Genome Database disease ontology annotations
Evidence codes: ISO sequence orthology

Genes annotated directly (1):
- Alpk1 (alpha-kinase 1): ISO from OMIM; ISO from ClinVar PMID:25741868

Disease: Retinal Dystrophy, Optic Nerve Edema, Splenomegaly, Anhidrosis, and Migraine Headache Syndrome
An autosomal dominant disorder in which affected individuals present in childhood with reduced vision associated with papilledema and low-grade ocular inflammation. Patients also show anhidrosis, as well as splenomegaly and mild pancytopenia.
Identifier: DOID:9005477
Synonyms: ALPK1-RELATED CONDITION; ROSAH; ROSAH SYNDROME; splenomegaly, cytopenia, and vision loss
Parent terms: is a anhidrosis; is a optic nerve disease; is a syndrome; is a migraine; is a fundus dystrophy; is a Splenomegaly
